# negative regulation of calcium ion transmembrane transport

Organism: Canis lupus familiaris
Source: Gene Ontology annotations
Aspect: biological process
Evidence codes: IEA electronic annotation

Any process that stops, prevents or reduces the frequency, rate or extent of calcium ion transmembrane transport.

Genes annotated directly (1):
- CBARP (CACN subunit beta associated regulatory protein): involved in, IEA

Further genes annotated to more specific terms (5):
FKBP1B, MCUB, PLN, SESTD1, UCP2

Identifier: GO:1903170
Synonyms: down regulation of calcium ion membrane transport; down regulation of calcium ion transmembrane transport; down regulation of transmembrane calcium transport; down-regulation of calcium ion membrane transport; down-regulation of calcium ion transmembrane transport; down-regulation of transmembrane calcium transport
Parent terms: is a negative regulation of calcium ion transport; is a regulation of calcium ion transmembrane transport; is a negative regulation of cation transmembrane transport
Regulates: negatively regulates calcium ion transmembrane transport
Child terms with annotated genes: negative regulation of release of sequestered calcium ion into cytosol (1); negative regulation of calcium import into the mitochondrion (2); negative regulation of calcium ion transmembrane transporter activity (1); negative regulation of calcium ion transmembrane transport via high voltage-gated calcium channel (1)
